ZIC1 (Zic family zinc finger 1)
Homo sapiens, ChEA3, ARCHS4 co-expression library

Content: the 300 genes whose expression follows the factor's most closely across public RNA-seq samples

Co-expressed genes (300):
ZIC4 CBLN1 MDGA1 CBLN3 PRR35 NRXN2 CADM3 GABRA6 PPFIA4 FAM131B KIF5C GRM4 SEPTIN3 GABRD NDRG4 BASP1 IL17RD PTN CLIP3 PRRT2 CACNG7 GDI1 ENO2 ELAVL3 APP
KIF1B SCRN1 ZBTB18 NDFIP1 TMEM151B TMEFF1 NLGN2 BRSK2 LRRC4B GRIA1 CADM4 BRSK1 CLSTN1 PEG10 DCLK1 STMN3 DIRAS1 POU3F3 PKD1 SLC8A2 KIF1A MAP6 DCLK2 CPLX2 FAM171A2
DLG4 DAB2IP CAMKK2 NYAP1 QKI TUBB2B B3GAT1 KCNC1 CRB2 CLSTN3 SOX1 RAB6B CNTFR CDON TUBB4A STXBP1 TIAM1 DPYSL3 IGLON5 FAM168A SV2A DTX3 MCF2L APC2 SYT11
STX1B CTNND2 APLP1 B4GALNT4 ATP1A3 GRIN2C KCNQ2 MAPK8IP1 DPYSL5 MAPT DNM1 MTCL2 RIMS3 KCNJ9 NSG2 CORO2B KIF3C SRCIN1 SCAMP5 ARHGAP21 NMNAT2 REEP2 SBK1 DIRAS2 APBB1
GNAO1 SYT2 GABBR1 MTCL1 ARVCF RAB3A BOC PCDHGB6 ARHGEF25 PHYHIP ATN1 MEGF8 AGAP1 SYNGR1 FZD3 MGAT3 WSCD2 CELF3 MTSS2 NXPH3 KIF5A LMTK3 MAPK8IP2 JPH4 GAS7
SNAP91 SSBP3 RBFOX3 CTXN1 FAT2 SLC12A5 CLIP2 DNAJB2 CDH2 ADCY1 FAM219A IQSEC3 ATP9A ADGRL1 KBTBD11 DPYSL4 KIAA0513 LLGL1 EFS PTPRS RUFY3 DYNLL2 AUTS2 YWHAG PAFAH1B1
PRR36 MTURN NCAM1 VANGL2 LHX2 RPS15AP38 FAIM2 CALM3 PPFIA3 PALM PPP2R5B PSD3 NES KCNK9 MARCKSL1 RCOR2 SNCB GRIK5 GALNT17 PDZD4 COL1A2 SYN1 ACAP3 CNTNAP1 NPTX1
ADAM22 SLC22A17 HPCAL4 GNB1 MAP2 ABAT TRIM67 ATP1B2 IGFBP2 TRIM2 TRIB2 MAPRE3 CAMK2B TUBA1A PLPPR3 TMEM59L CEND1 GPC2 APBA2 NAPB CNTN2 WASF3 STMN4 TSPAN11 ADAM11
SORCS2 PTPRD MEX3A ANO8 SPTAN1 CNIH2 SYP SPTBN2 PNMA8A CADPS2 CA11 KNDC1 PRRC2B ATP6V1G2 CDH4 CLVS2 EPB41L1 TCAF1 CRTC1 ST8SIA2 FEZ1 CDK5R1 CACNA1G SAMD14 AGPAT4
ZNF521 THRA PXDNL SEZ6L2 BSN ZSCAN18 ZNF618 TTBK1 TPPP KCTD2 DDR1 TTC3 GDF10 B4GAT1 SULT4A1 KCNA2 SEPTIN4 RUNDC3A CPLX1 SLC17A7 TENM3 ZNF423 PIANP RPH3A BARHL1
NDRG2 EBF3 GTF2IP1 CDH20 ISLR2 DLK1 STOX2 SH3GL2 ELMOD1 YWHAE ATP1A2 PHF21B EVI5L UCHL1 ABI2 VAMP2 L1CAM MAPK8IP3 FAM171A1 CALN1 CELSR3 MATCAP1 KLC2 TCEAL5 ARNT2
PIP4K2B PODXL2 GAP43 GPR162 CTIF DENND2A LRRC55 MAP4K4 HS6ST1 CELF5 RIMS1 CRMP1 INA SDK1 NACAD SCN2B PACSIN1 ZIC2 TAFA5 AFDN SDC3 NCS1 PPP2R2C RBFOX2 CBX1
